Gene list: subependymal glioma
Species: Homo sapiens
Database: Harmonizome dataset DISEASES Text-mining Gene-Disease Association Evidence Scores
Set type: disease
Association: gene-disease associations from automated text-mining of biomedical literature
Measurement: association by text-mining

Genes (45):
TSC2, MTOR, TSC1, GFAP, ENO2, SYP, NPTX1, DPYSL3, RND3, SCGN, POLE, SGCA, ACP2, FABP7, KCNJ3, S100A11, NRCAM, GPNMB, RBFOX3, CALB1, SFRP4, RHEB, FKBP1A, NES, OLIG2,
S100P, GRIA1, NPY, SDF4, RPS6, ANXA1, PXN, PKD1P6, DCX, MBP, CRYAB, GAST, VIM, EIF4EBP1, GLS2, CDK1, PKD1, SOX2, LGALS1, RPS6KB1
